# UGCUUAA

Organism: Arabidopsis thaliana
Source: miEAA, miRBase Seed family mature

microRNAs (1):
ath-miR8170-3p
